Compound: SANGGENON C
Species: Homo sapiens
Database: Probes & Drugs

Targets (5):
- EPAS1 (endothelial PAS domain protein 1): cellular pActivity 5.08
- HIF1A (hypoxia inducible factor 1 subunit alpha): cellular pActivity 5.9
- PNLIP (pancreatic lipase): biochemical pActivity 5.48
- PTPN1 (protein tyrosine phosphatase non-receptor type 1): biochemical pActivity 5.58
- REP: cellular pActivity 5.14
